abnormal sensory ganglion morphology
Mus musculus, Mouse Genome Informatics, Mammalian Phenotype annotations of single-gene genotypes

any structural anomaly of the clusters of neurons in the somatic peripheral nervous system which contain the cell bodies of sensory nerve axons, interneurons and non-neuronal supporting cells

Identifier: MP:0000960
Parent terms: is a abnormal somatic sensory system morphology
Child terms with annotated genes: abnormal dorsal root ganglion morphology (105); abnormal geniculate ganglion morphology (19); abnormal nodose ganglion morphology (13); abnormal trigeminal ganglion morphology (61); abnormal cochlear ganglion morphology (94)

Genes whose perturbation gives this phenotype (4):
- Bdnf (brain derived neurotrophic factor): Bdnf<tm1Lfr>/Bdnf<tm1Lfr> PMID:8137432
- Elp1 (elongator complex protein 1): Elp1<tm1.2Id>/Elp1<tm1.2Id> PMID:22922231; Elp1<tm1.1Id>/Elp1<tm1.2Id> PMID:22922231
- Ntf3 (neurotrophin 3): Ntf3<tm1Tojo>/Ntf3<tm1Tojo> PMID:7712171
- Vac14 (Vac14 homolog (S. cerevisiae)): Vac14<Gt(RRP155)Byg>/Vac14<Gt(RRP155)Byg> PMID:17956977

Further genes annotated to more specific terms (229):
Cdh23, Elmod1, Egfr, Psen1, Kcnq1, Erbb3, Kifbp, Erbb2, Pdpk1, Mesp2, Efnb2, Phox2b, Ntrk1, Mecom, Crim1, Tomt, Dll3, Zic2, Ndp, Uchl1, Rpgrip1l, Hpn, Sostdc1, Slc12a7, pal,
Rab23, Slc7a8, Slc4a7, Ptk7, Trp73, Nrg1, Avil, Kit, Lrp6, Fkbp8, Lhfpl5, Atp2b2, Nsun2, Dock3, Tbx1, Arsa, Etv1, Pou4f3, Gal, Ntrk3, Scarb2, Lgals1, Kdr, Rap1gds1, Slk,
Aldh1a2, Lifr, Usp53, Slc44a2, Dll1, Hoxb2, m12Anu, Zfp106, Hipk2, cir, Galr2, Bax, Slc9a1, Hoxb8, Folr1, Phox2a, Nrp1, Clic5, Noto, Ap3d1, Gabrb3, Numb, Erbb4, Pacc1, Adgrv1,
Tmc1, Runx3, Vps54, Ctsd, Lfng, Sh3pxd2a, Trim37, Pax3, Mpv17, Synj2, Zic5, Foxi3, Notch1, Ngf, Rdh10, Kmt2a, Neurog2, Loxhd1, Foxc1, Myo7a, Psph, tor, Kcnj10, Apoe, Nmnat2,
Tmtc4, Gabra5, Npr2, Igf1, Osm, Prdm12, Tfap2a, Fgf3, Mcoln3, Tub, Gfra1, Casp3, Med23, Kcne1, Myo6, Ush1c, Marveld2, Islr2, Chd7, Scube1, Nfkb1, Slc17a8, Slc26a5, Chrd, Cd86,
Ntrk2, Pou4f1, Trp53bp2, Uchl3, Myo15a, Cacna1d, Msgn1, Atp8b1, Gas2l2, Tmprss3, Atp8a2, Eya1, Cyp26a1, Egr3, Gpx1, Glrb, Polg, Dynlrb1, Gata3, Ngfr, Camsap3, Traf4, Cited2, m7Sapc, Espn,
Cacna1s, Sod1, Map3k12, Bcl2, Tmie, Polb, Rb1, mix, Trappc9, Gbx1, Gdnf, Ltap1, rda, Pax2, Phex, Morc2a, m574Ddg, Chtop, Nefl, Ndn, Crkl, Gabrb2, Nedd4, Slc12a6, Gfi1,
Slc26a4, Gabbr1, Gt(ROSA)26Sor, Vcl, Lemd2, Slitrk6, Rgn, Dst, Uncx, Tulp3, Mycn, Hr, Nrarp, Fbxo2, Gbx2, Wt, Tgfb2, H13, Ptch1, Ids, Shc2, arco, Tcof1, Gdap1, Olig2,
Grxcr1, Col4a2, Dlx5, Sox10, Tbx18, Idua, Pmp22, Six1, Cys1, Ntf5, Pikfyve, Npc1, Hoxb13, Sema3a, Mif, Srrm4, Man2b1, Gdf15, Psap, Hoxa1, Abcd2, nmf118, Neurog1, Pcdh15, S1pr2,
Clrn1, Hrk, Meis2, Egr2
